GO term: iron ion transmembrane transport
Species: Sus scrofa
Database: Gene Ontology annotations
Description: A process in which an iron ion is transported from one side of a membrane to the other by means of some agent such as a transporter or pore.
Identifier: GO:0034755
Synonyms: iron ion membrane transport; transmembrane iron transport
Parent terms: is a iron ion transport; is a monoatomic cation transmembrane transport
Child terms with annotated genes: heme transmembrane transport (2); iron import into the mitochondrion (3); iron ion import across plasma membrane (1); iron-sulfur cluster transmembrane transport (1)
Aspect: biological process
Evidence codes: IBA biological aspect of ancestor; IEA electronic annotation

Genes annotated directly (4):
- SLC11A1 (solute carrier family 11 member 1): involved in, IBA
- ABCB7 (ATP binding cassette subfamily B member 7): involved in, IEA
- SLC40A1 (solute carrier family 40 member 1): involved in, IEA; IBA
- MMGT1 (membrane magnesium transporter 1): involved in, IEA

Further genes annotated to more specific terms (6):
ABCC5, SLC39A8, SLC25A37, ABCB6, A0A8W4FMP0, SLC25A28
